Organism: Homo sapiens
Source: UniBind robust binding sites (part 3 of 14)
Method: ChIP-seq peaks with a well-placed motif match, within 1000 bases of a transcription start site; from most of the collection's experiments

Genes with a site, most supported first, continued:
CCDC92, ZNF664, ENSG00000274874, ACTN1, EML2-AS1, CGB2, OTULINL, CYSTM1, PCM1, PTPRD, PTPRD-DT, CDC14B, XIST, ENSG00000278039, PRDM2, GPR137, ATF7IP, ENSG00000144785, CNPY2, TMEM255B, PWAR1, TBC1D10B, ENSG00000262681, AP005121.2, MIR6793,
MIR330, ENSG00000275157, CCDC69, ENSG00000235501, WARS2, WARS2-AS1, MIR4683, EEF1AKMT2, ENSG00000258539, ENSG00000244573, ENSG00000290040, NAXD-AS1, ENSG00000257976, SLC27A5, GHRLOS, ENSG00000276678, ARF4, ENSG00000272146, TM4SF18, MIR6075, WDR70, RPS2P30, BRD3OS, SLC35F3, ANK3,
ITPRIP, PSMA1, NRGN, ORAI1, MYCBP2, LOC127898562, ZNF236, AC011495.3, KCNC3, ZNF525, CXCL2, ENSG00000289241, LIN54, COQ2, LOC100422453, LRWD1, MYORG, MAP3K15, MLLT11, TRIM3, TRAV17, ENSG00000228639, LAMA3, ADM5, PIGF,
ARIH2, ARIH2OS, GLRA1, ENSG00000229282, ALKBH4, AMER1, AL356317.2, MACROH2A2, LOC105370295, CCNDBP1, AC068724.1, LOC124903478, SHC4, CDIPT, CDIPTOSP, AC120114.2, VPS35, SYNAGE, ANKRD13B, GACAT2, ZNF551, ENSG00000269026, SEC62, FHL1P1, CRPPA,
SNORA17B, SNORA17A, ENSG00000281808, FCF1P4, MEF2D, ENSG00000254271, ENSG00000267471, RANBP1, FRK, LFNG, ENSG00000271654, AC025062.3, ADRB3, GATAD2B, LOC101928059, ZC3H10, SEZ6L2, ASPHD1, C17orf75, ENSG00000290024, OSBPL1A, AC004597.1, GLI2, COQ10B, ANKMY1,
MAGI1, ADGRG7, GNPDA2, BOD1, GRIK2, FNDC1, TRGV5, LINC03021, ATP6V1G1P2, PABPC1, SLC45A4-AS1, ASCL2, KRT8, TRAV29DV5, TRAV36DV7, NKX2-1, VESTAR, SCNN1B, ENSG00000268858, RPSA, SEC22C, TMEM42, MIR564, MAD2L1, ENSG00000250938,
MARVELD2, RPL39, LOC107985694, SMYD3, NTM, ENSG00000291255, KLF5, MIPOL1, PEAK1, ENSG00000259630, CMIP, NFATC1, AC012313.9, MTNAP1P1, KCNJ6, PPARG, ADAMTS9-AS2, ADRA2C, EFHC1, ENSG00000290045, ENSG00000171714, DPAGT1, MLNR, ENSG00000257520, FERMT2,
AL352979.4, ENSG00000259338, LOC124900370, ENSG00000279014, HMG20A, MBTPS1, ENSG00000260018, PFAS, MIR3190, SERINC3, RNF123, MST1, ENSG00000145391, AC122719.3, SYCP2L, LINC02981, ENSG00000226881, ARHGEF16, WT1, RPS6KA5, AC105137.2, ENSG00000245694, LINC01152, VCF1, MTNAP1,
DOCK6, ENSG00000279044, SLC25A42, LOC137778871, ENSG00000280414, TRMT2A, ENSG00000284630, TEC, OCIAD2, ENSG00000250027, MLLT10P2, PCDHA3, ENSG00000251583, CRIP3, ZC3H12D, LBX1-AS1, FDX1, AMDHD1, MMP14, KMT5C, ENSG00000230104, AC069148.1, CYP20A1, ENSG00000289294, DNAJB2,
SPO11, ENSG00000271192, MCM3, UBXN2B, AL121578.3, FGF13, ZNF436, ADH5P3, VIM, FADS3, ENSG00000289553, OAF, NR4A1, LOC124900332, CCDC38, LACTB, KCTD1, DAPK3, ENSG00000290987, ENSG00000289082, CFAP65-AS1, LRRC58, PLEKHA2, ZNF436-AS1, POU2F3,
ENSG00000289878, ENSG00000264431, ZNF544, CREB1, ENSG00000223725, TRIB3, LOC124900193, RANBP9, MIR5090, MATN1, DUSP10, LOXL1-AS1, PPL, FLOT2, AC024267.6, KANSL1, LINC01902, SNORA37, NEDD4L, EVA1A, ENSG00000248752, ENSG00000204188, SLC25A37, AC022778.1, AL359182.1,
KLHL15, CPLANE2, SCARNA11, POU6F1, ENSG00000283515, LRIG1, PRR23B, HCG11, AL645941.1, FNDC1-AS1, ANKRD18B, H3P43, FRAT1, CNMD, KCTD12, TMC5, DPH1, ENSG00000267239, ATP5MC3, FZD7, DUSP28, HDHD5, ENSG00000251131, NQO2-AS1, HMGA1,
HACE1, ENSG00000271099, ENSG00000287799, FABP5, LY6K, SKI, AL355994.3, OSBPL8, ENSG00000257526, ENSG00000238132, SRP54, ENSG00000258704, ACACA, KANSL1-AS1, H3P42, RNF157-AS1, ANXA4, OPA1, EEF1A1P23, H3P15, GAB1, ATP6V1G1P5, CASP2, ENSG00000231840, ZNF462,
FAF1, RNVU1-1, ITLN1, PLEKHA6, FAM107B, RESF1, ENSG00000255760, CRIP1, CDAN1, FBXL9P, TMEM208, ENSG00000267714, PSG6, MXD1, MIR375, LOC107987282, UBE2V1, ENSG00000215440, TEF, RN7SL838P, DGKH, ZNF787, ENSG00000286321, AC106799.1, PCDHA2,
ENSG00000248996, IMMP2L, VCP, HSD17B3-AS1, SYN1, IFT25, LRRC42, LINC02609, VAMP4, TACC2, LINC02303, MAPK6, ATXN7L3, SMAD2, PGLYRP2, RABAC1, AC098828.2, CHCHD5, CDK5RAP1, ENSG00000288878, BTC, TMEM131L, OR1X5P, UBR2, CHLSN,
BGN, ENSG00000225446, CD82, RAB6A, AP002770.1, RORA, WHAMM, DYSF, ENSG00000291176, GBX2, GBX2-AS1, ING5, MARCHF3, IRAK1BP1, ENSG00000288914, ENSG00000289360, SLC44A1, ZBTB17, RAB11FIP2, CASC2, HECTD1, RPL36AL, MGAT2, AC130456.4, ZNF785,
AC093249.2, TUBG1, RETREG3, ATXN7L3-AS1, DBP, ADD2, ZNF337, SGSM3, ENSG00000248448, ENSG00000288691, CDKN2AIP, PCDHGA11, CD24, ENSG00000289123, IL13RA2, SLC9A6, TSSK3, FAM229A, LENEP, MIR9-1, FAM76B, CEP57, DCTN2, AL512357.2, IGHVIII-76-1,
LEO1, STUB1, TRAF4, ATCAY, ZNF737, HDAC4-AS2, BCL2L12P1, ENSG00000229017, GRB10, PDIA4, RPL35, THOC2, ACOT11, RGS6, OCA2, AC020661.4, AC009560.1, PRSS33, PRPSAP1, AC020922.4, NFU1, RANGAP1, ADCY5, LIX1, LINC01623,
DAAM2, KIFC2, MMGT1, KLHL27, CENPF, EGR2, ATOH7, ENSG00000258048, SLC15A4, CLYBL, AL161663.2, ANTKMT, CBLN1, RALBP1, KCNN4, SPSB4, NEURL1B, TSTD3P, HIPK1, HIPK1-AS1, ENSG00000289994, KIF20B, AL157400.3, HHEX, CHST15,
ENSG00000255606, PAWR, AC010761.2, VAV1, FUZ, ENSG00000226465, LINC02517, ZCCHC9, CKMT2-AS1, PCDHB11, LOC100288175, RNU5E-1, AL021155.5, VIM-AS1, ENSG00000276718, AC124784.1, ENSG00000256379, PAPOLA, ENSG00000260806, ENSG00000238275, ENSG00000276210, IGHV4-55, AC005224.1, MSL1, MAFG,
MILIP, ZNF540, ENSG00000276206, CXCR4, ENSG00000288266, BTD, SH3RF1, LINC01162, ENSG00000229436, TMEM243, PCSK5, FGF13-AS1, RCC2, RPAP2, GLMN, GFI1, SLC44A3, AL160408.2, COX15, CUTC, ENSG00000285932, ENSG00000254554, ADM, STARD7, ENSG00000204685,
P4HTM, LOC124909376, ENSG00000240006, IQCJ-SCHIP1, KRT18P54, AC005609.4, PAQR8, ENTPD4, UCK1, POLA1, ENSG00000229716, SWAP70, CADM1, GRIN2B, RPL13AP22, LINC02985, ENSG00000186184, FGF14-IT1, FGF14-AS2, VTI1B, TEX22, PTPN9, RNF135, AP005432.2, ENSG00000268750,
LINC01126, OR7E91P, LINC03124, SFI1, TGFBR2, SS18L2, ENSG00000289558, LOC105377329, LOC154761, ENSG00000290096, POMGNT1, ENSG00000226945, RBM34, ENSG00000289114, CTNND1, MAP4K2, PLEKHA5, IGHV7-81, BICDL2, HEATR6, ENSG00000267416, CSNK1G2, ZNF571-AS1, DKKL1, RPL23AP79,
KCNF1, WIPF1, TRIM60, LOC100420386, AL160400.1, VARS2, PLOD3, ZNHIT1, PNPLA4, FAM53B, MADD, TMEM263, TMEM263-DT, ENSG00000279077, TEAD2, ODC1, ENSG00000257135, AC068286.1, AC013726.1, DGKD, ENTPD6, PHETA2, TFAP2A, ENSG00000223419, PTPN7,
ECD, FAM149B1, ENSG00000256984, ENOX1, AL162713.2, ABCC4, SLC9A5, AC005901.1, MIR3191, ZNF582, ZNF582-DT, ZNF134, POGLUT1, SLC66A1LP, CTNNA1, CTNNA1-AS1, AC008667.1, LINC00472, C1GALT1, TNS3, FRMPD1, ADGRB2, UCK2, SLC38A2, LNX2,
RNU6-244P, LINC00605, CNTROB, TOM1L1, ENSG00000289950, ZRANB3, ENSG00000213069, AC090952.2, CCZ1B, UGCG, TOR4A, CT45A10, IL6R-AS1, AP003071.1, ERP27, AC004466.2, ENSG00000280060, SPRYD7, GAS6, GAS6-DT, ENSG00000229092, AL391097.2, IFNAR2, AL008718.2, ARHGAP31-AS1,
ZDHHC14, AL117344.2, NFE2L3, ACER2, MTOR, TSPAN2, ARID5B, PTDSS2, PRDM4, EIF3J, MINAR1, RNU6-288P, TBXA2R, AC006116.6, ST13, XPNPEP3, ANKH, ENSG00000272057, COL19A1, SERPINE1, AF131216.5, LOC391092, SHC1, PTPN14, SAMD8,
LINC01435, NANOS1, AC117500.3, FBRSL1, EFCAB11, ENSG00000259053, IGHV3-71, ENSG00000212528, CPEB1, CPEB1-AS1, PER2, TMX4, ENSG00000229766, PXK, LETM1, ANXA2R-AS1, RNA5SP242, RNA5SP243, AC011005.4, ENSG00000254002, FGFR1, CFP, ENSG00000283743, F11R, SDHC,
ZNF487, CYP26A1, BANF1, EIF1AD, ACVRL1, MLEC, MIR548X2, HASPIN, ENSG00000227495, AC013437.1, PCGEM1, ENSG00000206417, NCEH1, AC108667.2, AC097462.3, ARHGAP26, HYCC1, ZNF746, FAM225A, PSEN2, ENSG00000288674, ENSG00000255159, VPS33A, ENSG00000256861, RN7SL700P,
BRD4, NWD1, WDR33, ANKRD20A11P, LOC105369250, BAG2, ENSG00000226803, NUDCD3, ENSG00000285679, MTARC1, RHOU, SHOC2, BBIP1, ATRNL1, SLC35C1, C2CD3, PPME1, OASL2P, AL049775.2, IGHVIII-47-1, MYO5A, ENSG00000264970, IGLV1-44, USF3, P3H2,
USP53, ENSG00000178636, IL6ST, RGMB, PCDHB4, AC073210.3, TMOD1, SNX7, ENSG00000280040, ENSG00000286231, MYO3A, ENSG00000286694, ARHGAP12, PALD1, ARHGAP19, ARHGAP19-SLIT1, ZNF385A, AC079313.2, ENSG00000228966, ENSG00000197912, ULK2, NBR1, ENSG00000267002, ZNF69, TMA7B,
FHDC1, STING1, RSBN1L, APTR, STEAP2, STEAP2-AS1, ENSG00000188707, RB1CC1, ENSG00000288818, FPGS, CHST7, NID1, EBAG9P1, CHEK1, ENSG00000288907, SLC41A2, ENSG00000259595, SNX1, NSMCE1-DT, NSMCE1, TPPP3, CYB5A, PTPRS, KCNK6, KMT5AP3,
LCORL, ENSG00000249372, AC092590.1, LINC03022, PRSS52P, GSR, PARP10, DAPK1, PALM2AKAP2, HNRNPU, BX323046.1, IL15RA, DGAT2, DGAT2-DT, IGHVIII-67-4, SGTA, SAXO3, ZNF620, ARL6, CDV3, P3H2-AS1, EIF4E, AC019131.1, RIPOR2, NT5DC1,
LOC124901385, MYBL1, CDKN2A, CDKN2B-AS1, UBQLN1, UBQLN1-AS1, NHSL2, NDC1, P2RY2, LOC124902709, SAMD4A, IGHVIII-5-1, RN7SL82P, RAB34, ENSG00000251461, AC006504.7, NDRG3, CNOT10, ENSG00000233058, PCDHB6, PLGRKT, DENND4C, ENSG00000290588, CT45A1, RALGPS2,
MACROD1, ENSG00000255672, SOCS2-AS1, RTL1, ENSG00000225746, PCGF2, ENSG00000279407, IRS1, AC010735.2, LZTS3, ADAMTS1, NUP210, CADM2, MBOAT1, ENSG00000227803, PIM1, TOMM6, LHPP, ENSG00000259925, CCDC102A, ENSG00000262879, CACNG7, INPP4A, FOXL2, FOXL2NB,
NOA1, IL6ST-DT, ENSG00000280009, ENSG00000279498, MOSPD3, INSIG1, INSIG1-DT, WDR97, CAAP1, AL589645.1, GLUD2, AL513166.1, ZNF687, LYPLAL1, LYPLAL1-DT, TOLLIP-DT, BRSK2, ARRB1, DHH-AS1, KPNA3, AL136301.1, INSM2, RPL10L, PELI2, AL138995.1,
GPHN, ARPP19, HBQ1, SCGB1C2, AC003043.1, CDKN2D, SNORD33, SNORD32A, FOSL2, MOB1A, ZNF892, ENSG00000289370, IFNAR2-IL10RB, TCF20, PRICKLE2, CHCHD6, KIAA0232, TMEM150C, LRRC37A15P, LOC124900637, PPP2CA, MIR3661, ENSG00000270177, ENSG00000272772, PCDHGB1,
AC005618.3, HSD17B8, GPR37, MAGEA8, ENSG00000230899, H2AC25, H2BC26, SEC61A2, LRRC20, SFR1, ENSG00000250508, TRAV26-1, NHERF2, TERF2, ZNF584, AC018814.1, AC108727.1, LOC124900774, H3P20, KCNN2, ENSG00000229931, UBE2D4, PILRA, ACTR3C, LRRC61,
ENSG00000254027, CHMP4C, FAM120AOS, ADAMTS13, MIR1915HG, GDF11, AC084018.1, METRN, CCL8, ENSG00000269151, PGM2, ATXN1, PDSS2, TBPL1, TRBV2, SLC20A2, TMEFF1, CARD9, ENSG00000289701, TGFBR3, SLC37A2, AC061709.2, CLN6, MEX3C, ACTL9,
FKBP8, NECTIN2, TTC3, PIGP, LOC128092249, HYAL1, AC112236.2, STRIP2, MTSS1, AL391834.3, AL449423.1, FAM120A, LOC124900450, MIR548AK, ENSG00000254457, WTAPP1, DENND5B, ABCD2, MYO1H, DPEP3, GGA3, AC087749.2, CFD, KLF2P2, FAR2P2,
ENSG00000279253, AL499627.2, ENSG00000233010, ENSG00000240777, ATP13A3, RN7SL153P, CDYL-AS1, CDYL, MEI4, ENSG00000260271, ZSCAN21, PTPN3, RORC, ENSG00000224358, C1QL3, AL353576.1, PPA1, CCNJ, LINC03036, APAF1, DNAH10, BAHD1, MRPS7, LINC01987, ENSG00000267905,
AHCY, GAPDHP50, PCDHA10, MIR8089, PVRIG, RXRA, SCML2, NR0B1, KAZN, TUT4, LMO4, MINDY1, AC073578.2, RPL9P3, HDGFL3, SPATA2L, AC012615.1, NPHS1, TTYH1, CENPA, AC008063.2, ARHGAP40, IGLV4-3, LOC105374308, AC128709.3,
ARLN, CHST12, ENSG00000226212, AC004893.3, AL353803.4, EYA3, ENSG00000230555, PARVA, LOC101928764, MIPEPP3, EIF3J-DT, ELOF1, TSGA10, PPP1R3D, LIF, LIF-AS2, POLR2B, SNAPIN, GPATCH2, SPATA17, DENND5B-AS1, AL359436.1, DMXL2, NXN, P2RX5,
ENSG00000289974, ENSG00000182057, UBP1, GXYLT2, AC105046.2, CA1, RUSC2, CREB3, MIR6853, LINC02606, ENSG00000228703, ZEB1-AS1, RNFT2, LTB4R, APBA2, LARP6, SNUPN, ENSG00000291265, PAFAH1B1, ENSG00000264070, RFPL4AP1, FOXN2, PPP1R16B, SLC22A14, MCC,
ENSG00000280068, POPDC1, FAM221A, AC006026.3, BMPER, AC027451.1, KCNV1, TMEM250, ELAVL4, VAV3, MAEL, ILDR2, CCND1, FAM234B, RAB21, SPRY2, NALF1, ENSG00000258469, ENSG00000245750, ENSG00000260235, AC009127.1, SLC43A2, PLSCR3, TBC1D16, NOL4,
ENSG00000251431, PPP1R12C, MGAT4A, LIPT1, ENSG00000273155, DRC11, ZNF280B, PCDHA13, ENSG00000278901, PCDHB2, RNA5SP237, ENSG00000279858, LOC124900638, RPL31P63, C1orf174, LINC01134, MNMIP1, RPS3AP7, CARS2, MIS18BP1, RCOR1, MGA, ENSG00000260565, AC138207.4, LINC00667,
ENSG00000264575, AP001496.2, AC104985.2, POLR2I, CHN1, CCDC150, ENSG00000282836, JAG1, CENPM, AC025754.1, PCDHB17P, SOX30, ENSG00000236405, RAET1E, ENSG00000213644, VN1R38P, GTF2I, STYXL1, MDH2, SMKR1, TRIM24, GKAP1, RGS3, ZNF674-AS1, ZNF674,
NEK7, CD63, AC145285.2, TLE7, ZNF521, ENSG00000267174, GDF1, CERS1, TSSK6, ENSG00000279504, ZNF114, ENSG00000268186, ENSG00000228380, Z83839.2, HTT-AS, COMMD8, LOC107986277, GTF2IP12, ENSG00000291203, P4HA2, PRR7, ARPC1A, ENSG00000284292, LOC105375421, AC021613.1,
ENSG00000280215, NEFM, AF106564.1, GTF2E2, SLC38A5, FMOD, LOC124900297, HYOU1-AS1, SINHCAF, THRA, MCRIP1, ZNF331, VIT, ENSG00000226954, RFKP3, TBC1D1, ANKRD17, ANKRD17-DT, WDFY3, WDFY3-AS2, ENSG00000250622, SLC22A4, IGF2R, ENSG00000270889, WASL,
WASL-DT, ATP6V1F, AL162741.1, CCDC30, IPO13, ENSG00000288573, ENSG00000273062, RPS3, SNORD15A, TLCD5, ZNF140, UNC79, RIPOR1, EXOSC6, KCNG2, AC011446.3, ZNF14, SPTBN4, NTSR1, ERC2, PHC3, IFNW1, ENSG00000236816, PPP6C, NALF2,
NDST2, ENSG00000272916, CCDC77, KLHL42, MANSC4, HRK, GALNT16, BTBD7, IGHV7-27, RNU6-90P, AP3B2, ATXN2L, AC003102.1, TRAPPC8, AC009831.1, ENSG00000269242, NDUFA13, ENSG00000258674, KIF5C, BCL2L13, NMU, PAICS, PPAT, ENSG00000249266, FER,
CAMK4, AC135457.1, LOC100128293, RNF217, RNF217-AS1, AIG1, KLF14, ENSG00000224110, TSR2, ASAP3, MKNK1, ENSG00000214659, AKAP5, CACNA1H, MLST8, HSDL1, DNAAF1, ENSG00000264093, TMSB10, ZBTB47, ENSG00000230084, AC109129.1, CCNL1, LINC02015, FGFRL1,
OR1X1P, RIOK1, CAGE1, FOXK1, ENSG00000289059, EPO, KCNS2, ANKRD20A3P, ENSG00000290971, ENSG00000277040, IGHV4-30-2, C15orf61, IQCH-AS1, ENSG00000289307, ENSG00000288877, CCDC40, MFSD12, AC005786.2, MAP3K10, RMDN2, AL499627.1, LINC00881, ENSG00000289409, FAM241A, CFAP90,
RICTOR, ENSG00000289196, FLT4, ENSG00000276685, AC068389.2, ENSG00000253434, TRPM3, FARP1, IGHV3-23, TJP1, PYCARD-AS1, AC015726.2, INSR, AC011472.3, ENSG00000267598, ENSG00000267519, IAH1, GRHL1, ENSG00000223349, ENSG00000290700, RNU6ATAC19P, CEBPB-AS1, PLCD1, ENSG00000242791, AC104411.1,
AC080188.1, GCNT4, ZNF7, RNU6-1228P, SEPTIN6, EXOC6, MADD-AS1, TWF1, SPPL3, CCL16, GRASLND, ITPRID2, ENSG00000260742, GMPPA, SLC16A14, RPL7P3, GP1BB, PRDM5, RAI14, GFOD1, LNCARSR, ZFY, AC009511.2, ENSG00000257818, ENSG00000259068,
TRIP4, GSDMB, HDAC5, UBE2F, LOC105372524, MIR155HG, ENSG00000227245, AC092042.4, MTREX, DHX29, MAP3K1, TMEM232, REEP5, PCDHGA12, INTS10, FNDC10, ENSG00000286989, PFKP, DLG5, FP565171.1, IGF2, ENSG00000255401, ENSG00000254906, KDM4D, TNFSF13B,
IGHV3-73, HAPSTR1, SGF29, AC020765.2, HEXIM2, ENSG00000224505, APOE, KCNS3, LAPTM4A, AC073050.1, MGLL, RHBDD2, BMPR1A, AP000779.1, ADPGK, MFGE8, NFATC3, RAX, LOC105373422, COL6A2, LRRC2, MTNR1A, ENSG00000272297, CYFIP2, ENSG00000253653,
ENSG00000270332, MECR, NBPF25P, CELF3, EFNA4, EFNA4-EFNA3, AXDND1, ZEB1, ENSG00000280560, BEST1, AC025165.4, GSG1L, BCKDK, ADGRG1, LINC01924, CALR, IGFLR1, NANOS2, TMC4, B3GALT1, ENSG00000224928, HYAL3, NAA80, MIR7110, FGF12-AS1,
NR2E1, TMEM106B, WNT16, CYP7B1, AC104232.3, KHDRBS3, SMARCA2, SPATA6L, FOXE1, TMSB15A, ENSG00000288987, ENSG00000289592, AC110058.1, NEAT1, MIR184, ATP6V0C, AC015813.1, BCL2L11, STT3B, CGGBP1, REST, NFKB1, NFKBIL1, ATP6V1G2, ATP6V1G2-DDX39B,
ANKIB1, KRIT1, ENSG00000285953, ENSG00000289027, VIRMA, VIRMA-DT, AC040914.1, PTCSC2, POFUT4, MYG1, MYG1-AS1, PRKD1, MIR6786, LOC105372435, TMEM238, HADHA, HADHB, NCOA3, ALDH1L1-AS1, MAPK9, RREB1, PDCD2, HOXA4, LOC124901966, EXOSC3,
PGAP4, BX649601.1, CD99P1, MIR6089, LINC03112, ENSG00000288955, IRF2BP2, ENSG00000279689, RTN4RL2, APLP2, DDX55P1, BCAT1, IKBIP, PITPNM2, MMP17, MAPKBP1, ENSG00000260007, BLM, CRTC3-AS1, TSNAXIP1, RANBP10, ZNF335, SLC37A1, PLA2G6, TUBGCP6,
ENSG00000288871, TMEM175, GAK, SRD5A3-AS1, SNX25, ENSG00000236714, ENSG00000290043, ALDH5A1, PSMG3, RABGEF1, AC027644.3, DMRT2, KCNAB2, GPR157, RLF, OR52H2P, EIF2B2, DUSP3, MAP3K3, ENSG00000265888, DSC2, CIST1, PDE4C, ZC3H6, ENSG00000290093,
MFF, MFF-DT, LINC01205, ENSG00000230618, EIF3KP1, PCDHA1, PSMG3-AS1, CHD7, COL14A1, S1PR3, RYR2, ANKK1, ENSG00000255921, FLJ13224, ENSG00000286493, ENSG00000244283, ENSG00000262990, AC139530.1, ENSG00000262660, MRPL12, PLEKHF1, METTL21A, VN1R20P, SEMA3G, AC121764.1,
HOPX, SDK1-AS1, HOXA-AS3, VPS41, PTK2B, ENSG00000253997, FLAD1, ENSG00000263482, NCOR2, COL4A2-AS1, IGHV7-34-1, ENSG00000280211, TNFSF12, TNFSF12-TNFSF13, ENSG00000267737, WWTR1-AS1, WWTR1, ACOX3, ENSG00000230914, PRKRIP1, CFAP157, PKN2-AS1, PKN2, EBLN1, AL157831.2,
AC087521.1, SLC6A15, WDFY2, RPS2, ENSG00000255198, ENSG00000255513, SNORA78, PRSS21, MAP2K2, ENSG00000267980, MX2, HMGXB4, SYCE3, TRAK1, ENSG00000290241, TOPBP1, ENSG00000291042, TMEM128, ENSG00000289032, BANK1, AF213884.3, PRELID2, LINC01962, PPIA, CHRAC1,
H2BC27P, UBE2Q2P7, AC136698.1, ENSG00000290688, USP43, AC118755.2, PPP5D1P, AC010325.2, PPP1R7, PASK, LOC101929698, SCAF4, CLDN14-AS1, ENSG00000289221, PKDREJ, FAM107A, ENSG00000243022, TMEM165, WWC2, WWC2-AS2, CASP3, PRIMPOL, C5orf22, DROSHA, HEXB,
PROB1, AC005013.1, C7orf57, GDAP1, IFNB1, DMRTA1, LOC124900275, IFFO2, CHRM3, AL355490.2, AFAP1L2, SNORA52, THAP12, GVQW3, RASL11A, SPATA20, ICAM3, RAB3D, ZNF701, ENSG00000233639, DALRD3, NDUFAF3, LOC124906382, RPL22L1, JADE2,
ENSG00000250222, ENSG00000284728, AL358976.2, ENSG00000286586, SMAD3, MRPS11, MRPL46, HSD11B2, AC009061.1, LINC02181, ANKRD11, EPOP, ENSG00000286311, ENSG00000228709, ZNRF3-AS1, PRR14L, HDAC11, HDAC11-AS1, LOC101060067, PCDHB15, POPDC1-AS1, ENSG00000290830, ATAD2, MIR101-2, AL158147.1,
MSANTD3, ENSG00000158747, PRDX1, TTC39A, PDE3B, NXF1, RBM4, ENSG00000240328, C12orf71, COMMD6, ENSG00000259347, ZNF791, ZNF490, HES6, TXNRD3, KY, LMNB1, H1-1, SYPL1, NIPAL2, GRIN3A, PHGDH, ZNF697, TARBP1, LOC124902439,
PPP1R3C, EML1, HSP90AA1, IGHVIII-13-1, BORCS6, BAIAP2-DT, RNMT, MIMS1, ZNF407, CCDC159, LPAR2, CTNNA2, TMEFF2, ARFGEF2, AL022313.2, TAB1, SEC31A, OTUD4, TRAPPC11, RWDD4, ENSG00000245526, RPP40, CD83, ZNF184, AL021918.5,
MAPK13, ADGRG6, FBXL13, ARMC10, EFCAB10, NTAQ1, AF241728.2, TMEM52, RAP1GAP, ZNF670-ZNF695, ZNF670, PRDX3, SLC38A2-AS1, ENSG00000280136, AC087289.5, ZNF772, ENSG00000268163, ENSG00000268266, MTX2, SEMA3F-AS1, RSPH3, TAGAP-AS1, AL611929.1, POP1, RIDA,
ENSG00000224001, ABL1, ENSG00000235991, CHD5, THAP3, E2F2, LRRC37A6P, CERS5, SLC46A3, WDR81, AC006435.3, TMEM102, TMEM205, ENSG00000229385, AMMECR1L, MIR1-1HG, SIDT1, SERP1, GOLIM4, AC069243.1, HELQ, MRPS18C, PCDHA7, ENSG00000253244, LOC124901632,
PRKAR2B, XKR6, DMTN, ENSG00000158169, CNTRL, IL1RAPL1, AC112495.1, ENSG00000237863, ARID2, POMP, ENSG00000289569, IGHV3-64, GSPT1, PIPOX, NDUFV2, ENSG00000265257, ENSG00000267337, QTRT1, ENSG00000141858, ENSG00000278593, SYN3, AC026780.2, LMNB1-DT, ENSG00000246334, COL12A1,
HIBADH, ENSG00000284698, ENSG00000279422, NUCKS1, ZNF22-AS1, ZNF22, ENSG00000254762, AC022509.4, ENSG00000289229, PARP16, ZNF23, ENSG00000247324, ENSG00000279152, SEC1P, GDF7, CCDC93, ENSG00000279227, CASP10, ENSG00000132832, TRAM1L1, PCDHA12, ENSG00000278915, LINC02525, PEX2, ENSG00000288756,
CTSL, RNU7-95P, STN1, SCN3B, TMBIM4, ENSG00000228144, ENSG00000229473, NDRG4, CAPNS1, STAT1, LINC00652, LCDR, CCDC13-AS1, ENSG00000270228, ENSG00000198948, PKMP3, BACH2, GOPC, AIMP2, PMS2, LOC128092247, PRICKLE3, ENSG00000284710, TDRKH, TDRKH-AS1,
NCR3LG1, AC124798.2, TCP11L2, DIO3OS, WSCD1, AKAP1, AKAP1-DT, TRIM37, LOC124904039, ENSG00000266575, SLC2A11, AP000350.5, TNFRSF13C, AC090644.1, AC092171.4, PAQR7, SPAG17, LOC105378930, NBPF20, TEX35, LOC101928866, ENSG00000255563, STK38L, SLC38A4-AS1, LOC100422334,
ENSG00000259375, NME4, AC133919.1, LINC02193, SERTAD2, ENSG00000274353, PDCD1, ENSG00000289183, AC099541.1, SEPTIN11, ENSG00000289586, FHIP2B, SSBP3, ZDHHC6, VTI1A, DRAM1, SOCS4, DISP2, ENSG00000289148, ENSG00000238045, ENSG00000287673, KCNK12, XRN2, AL117332.1, ENSG00000227438,
LINC02481, SAR1B, ENSG00000224666, YAP1P3, ZFAND5, ENSG00000288865, PPT1, C1orf141, ST6GALNAC5, CCNT1, WDHD1, IGHV1-18, CEBPG, STK17B, HDAC4, HDAC4-AS1, EOGT, ENSG00000244513, LOC128031834, KLHL5, ENSG00000178458, LAMB1, NANS, RBM18, MRRF,
WDR44, RPL11, ZNF202, ENSG00000290080, AC055716.3, DNAJA4, DNAJA4-DT, PCSK6, KANK2, ZNF254, AC008738.2, LBX2-AS1, LBX2, FBLN1, ENSG00000241622, CTBP1, ENSG00000234568, AC108169.1, CPVL, SDHAF3, PLXNA4, ENSG00000239911, TLN1, ENSG00000234383, F3,
ENSG00000288736, ENSG00000236779, WAC, ENSG00000254635, ENSG00000270868, RASSF8-AS1, ATP2B1, ING1, JDP2, ENSG00000259319, AL928654.2, ENSG00000280182, PCYT2, RAB31, CIAO1, GGT1, SRGAP3, SRGAP3-AS4, ENSG00000228242, ENSG00000163602, SURF1, SURF2, NEXMIF, FLNA, ESPN,
ENSG00000234961, AL138760.1, CCDC6, RDX, ARHGEF12, SLC22A17, AF111167.1, ENSG00000289340, MAP2K3, TIMP2, LDLRAD4, CDH2, ZNF799, ENSG00000268744, RINL, DNMT3A, ALMS1, ENSG00000285068, AL135936.1, GZF1, RPL13P2, AC000035.1, ENSG00000291007, ENSG00000288724, KCNQ5,
ENSG00000285844, ENSG00000233705, PRRT4, B4GALT3, TRIM58, RPL7AP8, INSYN2A, ENSG00000289074, CAND1, UQCC6, COPRS, RPL27, ENSG00000267656, ENSG00000267582, PPM1N, FIGN, SPATS2L, CCNO, CCNO-DT, ENSG00000145979, ENSG00000289257, GLIS3, RUFY2, PPFIA1, RASSF8,
SPTBN5, LOC105370792, RN7SL429P, MIR365A, VTN, TINCR, ENSG00000286481, FAM171B, ENSG00000280987, SNHG4, FYN, FYN-DT, ARC, RNF38, CSTF2, SLC10A3, MAGI3, VPS72, RABIF, OR13A1, LPXN, GPRC5A, ATP2B1-AS1, STAB2, TDG,
ENSG00000288744, RNY4P9, CLDN10, ENSG00000259490, RAB40C, LINC00921, ENSG00000290183, TIGD7, ZNF75A, TDRD12, PRKD2, KIF9, EVC, LEF1-AS1, DYNC2I1, ENSG00000247134, HCFC1-AS1, PPFIA4, AVPR1B, ENSG00000236292, ZC3H13, CPB2-AS1, FGF14, IGHV4-61, MVP,
BCAT2, LINC01825, ENSG00000286117, NCOA6, HACD2, ENSG00000239523, B3GNT5, BRIX1, UBE2R2, SETDB1, AVPR1B-DT, PAH, FLVCR2-AS1, AC008736.2, PLEKHB2, CATSPERT, GPCPD1, LINC01266, OSBPL10, TLR1, PLAC8, CCNA2, ARB2A, ARB2A-DT, TEAD3,
ENSG00000232756, LOC155060, REEP4, ZNF703, LYN, ENSG00000289411, AC245140.3, SF1, ZFC3H1, THAP2, IGHV3-38, MYO9A, SENP8, UBE2Q2P6, ENSG00000290946, GGT6, TMEM97, TEX19, INPP5D, FRMD4B, LINC00847, HEIH, RPS6KA2, ENSG00000271253, LOC728743,
SQLE, SQLE-DT, UBE2R2-AS1, FIBCD1, MAMLD1, TALDO1, ENSG00000269038, INO80, ENSG00000261813, DEXI, CNEP1R1, AC092279.1, ENSG00000288819, NT5DC2, NOCT, CPLANE1, CPLANE1-AS1, HDAC2, ENSG00000281008, LOC105375423, NFIL3, CCDC24, TMED5, CCDC18, GLUL,
RCOR3, MIXL1, NAA40, ADAMTS8, MAP3K12, ACIN1, LOC124903413, IL16, RNU7-61P, RAVER1, AC114271.1, TET3, EP300-AS1, RAB23, HMGN3, ASAH1, ENSG00000245281, SNAPC3, PHF24, STS, PUDP, MIR4767, PRKCZ-DT, LIN7C, BDNF-AS,
ENSG00000274823, LITAF, B3GNT9, CCNYL1, AC145625.2, SYNGR1, FGF12-AS2, GPR150, AC011416.3, PCDHB13, OR12D3, CCR6, PRKCZ, CAP1, TNNT3, DDX11, DDX11-AS1, PCK2, IGHV3-41, PSMA4, VPS25, PGLS, PGLS-DT, UBXN4, MFSD6,
RALGAPB, LAMA5-AS1, ENSG00000231231, LINC02877, NICOL1, MGAT1, NDUFB2, ERI1, ARHGEF39, NELFB, TMEM39B, AL445248.1, EPHX4, ENSG00000289483, S100A4, INTS3, AL137789.2, HSD17B1-AS1, SDK2, AC027575.2, AC008543.5, AC011497.1, ZNF83, CDH4, ENSG00000227838,
RPL29, CRYBG3, ENSG00000282527, ENSG00000244065, ENSG00000248652, ENSG00000248846, MACIR, LOC100131041, RASEF, AL499602.1, FRMPD3, SSR4, IDH3G, UBE2D1, STAT6, HMGA2-AS1, AC084291.1, GABRA5, GOLGA8A, PRSS22, NOMO3, ENSG00000257355, ZNF878, LOC105372432, LOC122539214,
GEMIN6, ENSG00000225813, ENSG00000236542, USP25, AL022315.1, SSUH2, ACTR8, AC004837.2, IMPDH1, RHEB, LINC01451, SLC30A10, ENSG00000246627, C1S, KCNH3, AC020612.4, IGHV3-30, GGNBP2, ZNF407-AS1, ENSG00000268267, ACTL10, EEF1A2, LOC105377253, GRSF1, ARSI,
FKBP5, CPA1, ENSG00000254244, RGS2, GATD1-DT, COX8A, ENSG00000256100, AASDHPPT, KBTBD3, DAZAP2, RNF152, APLF, FBXO48, SPOPL, ENSG00000228043, QTMAN, FMNL2, ENSG00000290000, EIF4E2, TIGD1, MIR5001, TOMM34, GBE1, FLJ38576, PRDM9,
PDLIM7, POR, PPP1R9A, C8orf82, ENSG00000223624, SUCO, ARF3, ENSG00000272822, WSCD2, EML5, ENSG00000259784, CBX8, ZNF627, OR7A11P, ZNF675, MZF1, SOCS5, ENSG00000222005, LOC107985767, ENSG00000289855, AC074099.1, NPY2R, ENSG00000250538, CPNE5, EZR,
SNX13, ENSG00000279048, FASTKD4, MIR4651, MEPCE, ENSG00000234658, MAF1, HSPA5, HSPA5-DT, TMEM35B, ENSG00000284773, ENSG00000224680, DENND2C, PLAU, TCERG1L, GATD1, SENP1, PFKM, R3HDM2, R3HDM2-DT, ENSG00000262539, ATP13A1, PCBP1-AS1, AC005041.4, PRR5,
ENSG00000288754, AMIGO3, TSC22D2, CYP4V2, ENSG00000271119, ENSG00000291055, CDH12, COL21A1, TAB2, MIR3939, ZCWPW1, TRBV29-1, WWC3, PRRX1, ARF1, ENSG00000289972, LINC02725, IGHV3-48, MIR6882, RPL23AP5, AC074050.3, FAM117A, SCAT1, CEP192, ENSG00000266969,
B3GNT2, AC017104.1, PAXBP1, AP001432.1, EIF1B, ENTPD3-AS1, JMY, RASGRF2, ENSG00000251450, ENSG00000225935, PIP5KL1, ENSG00000236658, CDKN3, DIO3, ENSG00000279140, RPL23AP80, ENSG00000271150, LIG1, RPS5, SPTBN1, SLC4A3, RAD21L1, TANGO2, AC097358.2, KHDC1-AS1,
ENSG00000243501, PILRB, SACK1H, CCDC107, RMRP, RTL8A, ZBTB48, PTGS2, ENSG00000273129, PPP2R5A, MIR4677, ENSG00000258828, SIX1, MIR1247, AC003009.1, BCAR1, HIF3A, C20orf96, CXADR, ENSG00000230433, LINC01010, TWIST1, ENSG00000213310, MAGEB2, RAD54L,
ENSG00000225672, ADAMTSL4, S100A3, LAMC2, DENND1B, MRPS16, ENSG00000227540, BNIP3, ENSG00000256206, ACER3, AC121757.1, ATP7B, PTPN21, HOXB-AS3, COLGALT1, ENSG00000232603, ENSG00000274717, ARAP2, LIMCH1, ISOC1, RAPGEF6, RNU6-653P, MOXD1, AC003986.3, COL5A1,
TMEM185A, LRP8, ENSG00000225675, SLC60A1, LINC02608, TLL2, MIR1287, VPS37C, MIR8052, C14orf119, AC025283.2, NTAN1, KLHL36, MALT1, MALT1-AS1, AC004637.1, PKN1, VRK3, ZNF473, IMMT, MERTK, RPL18AP2, ZNF860, SELENOT, FAM131A,
PCDHB18P, ENSG00000248626, PHF1, ENSG00000213204, CFAP206, RMND1, MIR4664, PIP5K1B, PARK7, AGTRAP, SCAMP3, AL831711.1, B3GAT3, CSRNP2, SYNE2, ENSG00000289918, CEP152, PRTG, RNA5SP397, RAB11A, MAP3K14, C17orf58, ENSG00000289550, CNDP2, EPHX3,
GGCX, VAMP8, ACVR2A, LOC124905067, PCNT, MLH1, EPM2AIP1, PRR23C, PPP1R18, RPS6KA2-IT1, EPDR1, RELN, MIR129-1, IQANK1, ENSG00000254973, URM1, ENSG00000213526, TARS2, MARCHF8, CDC42BPG, LRRC75A, PAF1, MED29, ZNF600, UNC50,
COA5, RIN2, CCNG2, HMGCS1, MXD3, KATNA1, PTCH1, POMT1, UPRT, CNKSR1, ATG16L2, LRRC32, TREH, FAM222A-AS1, ATP11A, ENSG00000274922, RFX7, PNPLA6, ZNF443, ENSG00000268870, ZSWIM9, KRTCAP3, AC103563.2, PLCL1, ENSG00000233806,
KRT18P51, TBX18, TRGV11, ENSG00000289578, BTBD7P2, AP003174.1, TBC1D30, NUP37, PARPBP, ARMH4, ZNF609, AC007223.1, RABEP2, ATP2A3, TMEM11, TMEM11-DT, SLC13A2, C19orf25, SUGP2, ARMC6, ZIM2-AS1, ZNF548, ENSG00000269533, PPP1R21, ENSG00000272663,
LINC03052, RBMS1, SNORD83B, SNORD83A, CNTN4, ENSG00000288831, NMNAT3, MIR4448, AC097381.3, PPARGC1B, ENSG00000253798, ENSG00000290601, LOC105374901, ENSG00000289981, MICAL1, MIR4655, MRPS33, MTUS1-DT, PLPP5, ADAM32, ENSG00000234713, B4GALT1, B4GALT1-AS1, RAB39B, NCMAP,
ENSG00000264443, RUNX3, ZNHIT6, SNX25P1, NOPCHAP1, RUBCNL, AL445288.1, AL079307.2, TRPM7, LOC128092252, SEMA4B, TSPAN16, ZNF180, CASP8, ENSG00000233143, TUG1, ENSG00000287415, PPP2R5CP, USP13, BMP2K, LINC02273, ENSG00000289508, AC021087.4, AL512380.1, ENSG00000289198,
ADGRG4, AL590133.1, TAGLN2, ARHGAP21, ZDHHC16, EXOSC1, WT1-AS, HYLS1, NOS1, LINC03065, HSF5, PRKAR1A, AC074011.1, ENSG00000291126, AC068282.2, ENSG00000215464, LOC124900557, FBXL7, ZBED3, ZBED3-AS1, PDE8B, PSMG4, LINC02983, ENSG00000273084, AC005096.1

Transcription factor: CTCF (CCCTC-binding factor)
